Organism: Rattus norvegicus
Source: miEAA, miRWalk GO mature

microRNAs (10):
rno-miR-290, rno-miR-128-3p, rno-miR-29c-3p, rno-miR-497-5p, rno-miR-298-5p, rno-miR-29b-3p, rno-miR-146a-5p, rno-miR-30a-5p, rno-miR-29a-3p, rno-miR-24-3p

microRNA set: GO0005484 snap receptor activity
